Organism: Homo sapiens
Source: Harmonizome dataset GeneRIF Biological Term Annotations
Set type: biological term
Association: gene-biological term associations from literature-supported statements describing functions of genes
Measurement: association by literature curation

Genes (12):
- COL15A1 (collagen type XV alpha 1 chain)
- COL18A1 (collagen type XVIII alpha 1 chain)
- COL19A1 (collagen type XIX alpha 1 chain)
- CORO1A (coronin 1A)
- FASLG (Fas ligand)
- HSBP1 (heat shock factor binding protein 1)
- HSF1 (heat shock transcription factor 1)
- MMP7 (matrix metallopeptidase 7)
- PKD2L1 (polycystin 2 like 1, transient receptor potential cation channel)
- PTP4A1 (protein tyrosine phosphatase 4A1)
- SFTPD (surfactant protein D)
- SMAD3 (SMAD family member 3)

Gene set: trimerization
